Organism: Aspergillus nidulans FGSC A4
Source: Gene Ontology annotations
Aspect: biological process
Evidence codes: IBA biological aspect of ancestor; IEA electronic annotation

Genes annotated directly (4):
- ANIA_10304 (uncharacterized protein): involved in, IBA
- ANIA_00190 (tRNA splicing endonuclease subunit SEN34): involved in, IBA; IEA
- ANIA_08255 (uncharacterized protein): involved in, IBA
- ANIA_04067 (uncharacterized protein): involved in, IBA; IEA

GO term: tRNA-type intron splice site recognition and cleavage
RNA processing that begins when the tertiary structure of a tRNA type intron is recognized, and ends when the endonucleolytic cleavage of the RNA at both the 5' and 3' splice sites occurs.
Identifier: GO:0000379
Parent terms: is a RNA processing; part of tRNA splicing, via endonucleolytic cleavage and ligation
